Organism: Homo sapiens
Source: Gene Ontology annotations
Aspect: molecular function
Evidence codes: IBA biological aspect of ancestor; IDA direct assay; IEA electronic annotation; NAS non-traceable author statement; TAS traceable author statement

Genes annotated directly (2):
- YARS1 (tyrosyl-tRNA synthetase 1): enables, IDA PMID:22291016; IDA (occurs in cytoplasm) PMID:25533949; TAS PMID:9162081; IEA; 1 more
- YARS2 (tyrosyl-tRNA synthetase 2): enables, NAS PMID:10810093; IDA PMID:15779907; IDA PMID:15840810; IDA PMID:17997975; 3 more

GO term: tyrosine-tRNA ligase activity
Catalysis of the reaction: L-tyrosine + ATP + tRNA(Tyr) = L-tyrosyl-tRNA(Tyr) + AMP + diphosphate + 2 H+.
Identifier: GO:0004831
Synonyms: tyrosyl-tRNA synthetase activity
Parent terms: is a aminoacyl-tRNA ligase activity
